Organism: Homo sapiens
Source: Orphanet rare diseases and associated genes

Associated genes (1):
- TFAP2B (transcription factor AP-2 beta): disease-causing germline mutation(s), PMID:20301285

Disease: Char syndrome
A rare, genetic, multiple congenital anomalies/dysmorphic syndrome characterized by the triad of patent ductus arteriosus (PDA), facial dysmorphism (wide-set eyes, downslanting palpebral fissures, mild ptosis, flat midface, flat nasal bridge and upturned nasal tip, short philtrum with a triangular mouth, and thickened, everted lips) and hand anomalies (aplasia or hypoplasia of the middle phalanges of the fifth fingers).
Identifier: ORPHA:46627
Parent terms: is a Rare disorder with ptosis; is a Multiple congenital anomalies/dysmorphic syndrome-intellectual disability; is a Genetic multiple congenital anomalies/dysmorphic syndrome-intellectual disability
